Hypoplastic cervical vertebrae
Homo sapiens, Human Phenotype Ontology gene annotations

Identifier: HP:0008434
Synonyms: Cervical vertebrae hypoplasia; Underdeveloped cervical vertebrae
Parent terms: is a Vertebral hypoplasia; is a Aplasia/Hypoplasia of the cervical spine

Genes with this phenotype in their diseases (8):
- ARSL (arylsulfatase L): Brachytelephalangic chondrodysplasia punctata (ORPHA:79345, occasional)
- EBP (EBP cholestenol delta-isomerase): X-linked dominant chondrodysplasia punctata (ORPHA:35173, occasional)
- FLNB (filamin B): Larsen syndrome (OMIM:150250)
- POGZ (pogo transposable element derived with ZNF domain): intellectual disability-microcephaly-strabismus-behavioral abnormalities syndrome (OMIM:616364, 1/5)
- SLC26A2 (solute carrier family 26 member 2): Multiple epiphyseal dysplasia type 4 (ORPHA:93307, occasional); Atelosteogenesis type II (ORPHA:56304, occasional); diastrophic dysplasia (OMIM:222600); 1 more
- SLC35B2 (solute carrier family 35 member B2): leukodystrophy, hypomyelinating, 26, with chondrodysplasia (OMIM:620269, 1/2)
- SOX9 (SRY-box transcription factor 9): campomelic dysplasia (OMIM:114290)
- TRPV4 (transient receptor potential cation channel subfamily V member 4): Metatropic dysplasia (ORPHA:2635, very frequent)
